Disease: hypomyelinating leukodystrophy 25
Species: Rattus norvegicus
Database: Alliance of Genome Resources disease annotations
Description: A hypomyelinating leukodystrophy characterized by horizontal nystagmus, hypotonia, and global developmental delay apparent soon after birth or in infancy. that has material basis in heterozygous mutation in the TMEM163 gene on chromosome 2q21.
Identifier: DOID:0070401
Synonyms: HLD25
Parent terms: is a autosomal dominant disease; is a hypomyelinating leukodystrophy
Evidence codes: IEA electronic annotation

Associated genes (1):
- Tmem163 (transmembrane protein 163): implicated via orthology, IEA based on TMEM163 (Hsa)
